Organism: Homo sapiens
Source: miEAA, miRWalk Pathways mature

microRNAs (46):
hsa-let-7b-5p, hsa-let-7e-5p, hsa-miR-1-3p, hsa-miR-100-5p, hsa-miR-106b-5p, hsa-miR-10a-5p, hsa-miR-122-5p, hsa-miR-1229-3p, hsa-miR-124-3p, hsa-miR-1296-5p, hsa-miR-132-3p, hsa-miR-155-5p, hsa-miR-16-5p, hsa-miR-18a-3p, hsa-miR-18a-5p, hsa-miR-18b-5p, hsa-miR-192-5p, hsa-miR-193b-3p, hsa-miR-19b-3p, hsa-miR-215-5p, hsa-miR-22-3p, hsa-miR-24-3p, hsa-miR-26b-5p, hsa-miR-30a-5p, hsa-miR-30b-5p,
hsa-miR-30d-5p, hsa-mir-31, hsa-miR-3200-3p, hsa-miR-320a-3p, hsa-miR-324-3p, hsa-miR-330-5p, hsa-miR-331-3p, hsa-miR-335-5p, hsa-miR-33a-5p, hsa-miR-34a-5p, hsa-miR-373-3p, hsa-miR-375-3p, hsa-miR-455-3p, hsa-miR-505-3p, hsa-miR-615-3p, hsa-miR-7-5p, hsa-miR-708-5p, hsa-miR-744-5p, hsa-miR-92a-3p, hsa-miR-93-5p, hsa-miR-98-5p

microRNA set: hsa04130 SNARE interactions in vesicular transport
